DPYSL2
Homo sapiens, miEAA, NPInter mature

microRNAs (166):
hsa-miR-106a-3p, hsa-miR-106b-3p, hsa-miR-1179, hsa-miR-1207-3p, hsa-miR-1208, hsa-miR-1253, hsa-miR-1255a, hsa-miR-1255b-5p, hsa-miR-125b-2-3p, hsa-miR-1262, hsa-miR-1265, hsa-miR-1285-3p, hsa-miR-1293, hsa-miR-1296-5p, hsa-miR-1303, hsa-miR-130a-3p, hsa-miR-130b-3p, hsa-miR-1324, hsa-miR-133b, hsa-miR-135b-3p, hsa-miR-136-3p, hsa-miR-140-3p, hsa-miR-141-3p, hsa-miR-143-3p, hsa-miR-145-3p,
hsa-miR-148a-3p, hsa-miR-148b-3p, hsa-miR-151a-3p, hsa-miR-152-3p, hsa-miR-1537-3p, hsa-miR-155-3p, hsa-miR-17-3p, hsa-miR-181a-3p, hsa-miR-181b-5p, hsa-miR-181c-3p, hsa-miR-181d-5p, hsa-miR-183-3p, hsa-miR-186-3p, hsa-miR-192-3p, hsa-miR-194-3p, hsa-miR-194-5p, hsa-miR-199b-3p, hsa-miR-19a-3p, hsa-miR-19b-1-5p, hsa-miR-20a-3p, hsa-miR-20b-3p, hsa-miR-2114-3p, hsa-miR-2115-3p, hsa-miR-215-5p, hsa-miR-216a-3p,
hsa-miR-218-1-3p, hsa-miR-224-3p, hsa-miR-23a-3p, hsa-miR-23b-3p, hsa-miR-26a-1-3p, hsa-miR-26a-2-3p, hsa-miR-296-3p, hsa-miR-29a-3p, hsa-miR-29b-2-5p, hsa-miR-29c-3p, hsa-miR-301a-3p, hsa-miR-301b-3p, hsa-miR-302a-3p, hsa-miR-302b-3p, hsa-miR-302c-3p, hsa-miR-302d-3p, hsa-miR-302e, hsa-miR-3065-3p, hsa-miR-30a-3p, hsa-miR-30b-3p, hsa-miR-30c-1-3p, hsa-miR-30d-3p, hsa-miR-30e-3p, hsa-miR-3159, hsa-miR-3180-3p,
hsa-miR-32-3p, hsa-miR-326, hsa-miR-329-3p, hsa-miR-330-3p, hsa-miR-34c-3p, hsa-miR-362-3p, hsa-miR-3666, hsa-miR-367-3p, hsa-miR-372-3p, hsa-miR-373-3p, hsa-miR-374a-3p, hsa-miR-374b-3p, hsa-miR-375-3p, hsa-miR-377-3p, hsa-miR-379-3p, hsa-miR-425-3p, hsa-miR-425-5p, hsa-miR-4261, hsa-miR-4262, hsa-miR-4266, hsa-miR-4277, hsa-miR-4278, hsa-miR-4279, hsa-miR-4295, hsa-miR-4307,
hsa-miR-4310, hsa-miR-4311, hsa-miR-4326, hsa-miR-4327, hsa-miR-4329, hsa-miR-448, hsa-miR-452-3p, hsa-miR-454-3p, hsa-miR-483-3p, hsa-miR-495-3p, hsa-miR-500a-3p, hsa-miR-501-3p, hsa-miR-509-3-5p, hsa-miR-509-3p, hsa-miR-518a-3p, hsa-miR-5195-3p, hsa-miR-519a-3p, hsa-miR-519b-3p, hsa-miR-519c-3p, hsa-miR-519d-3p, hsa-miR-520a-3p, hsa-miR-520b-3p, hsa-miR-520c-3p, hsa-miR-520d-3p, hsa-miR-520e-3p,
hsa-miR-520g-3p, hsa-miR-520h, hsa-miR-522-3p, hsa-miR-526b-3p, hsa-miR-527, hsa-miR-541-3p, hsa-miR-542-3p, hsa-miR-543, hsa-miR-545-3p, hsa-miR-548a-5p, hsa-miR-548b-3p, hsa-miR-548d-3p, hsa-miR-548k, hsa-miR-548n, hsa-miR-548p, hsa-miR-548t-5p, hsa-miR-551b-3p, hsa-miR-556-3p, hsa-miR-559, hsa-miR-570-3p, hsa-miR-574-3p, hsa-miR-576-3p, hsa-miR-589-3p, hsa-miR-596, hsa-miR-603,
hsa-miR-605-5p, hsa-miR-612, hsa-miR-623, hsa-miR-625-3p, hsa-miR-643, hsa-miR-649, hsa-miR-651-5p, hsa-miR-654-3p, hsa-miR-664a-3p, hsa-miR-665, hsa-miR-7-1-3p, hsa-miR-7-2-3p, hsa-miR-762, hsa-miR-877-3p, hsa-miR-93-3p, hsa-miR-944
